Temporomandibular Joint Disorders
Rattus norvegicus, Rat Genome Database disease ontology annotations

A variety of conditions affecting the anatomic and functional characteristics of the temporomandibular joint. Factors contributing to the complexity of temporomandibular diseases are its relation to dentition and mastication and the symptomatic effects in other areas which account for referred pain to the joint and the difficulties in applying traditional diagnostic procedures to temporomandibular joint pathology where tissue is rarely obtained and x-rays are often inadequate or nonspecific. Common diseases are developmental abnormalities, trauma, subluxation, luxation, arthritis, and neoplasia. (From Thoma's Oral Pathology, 6th ed, pp577-600)

Identifier: DOID:9006281
Synonyms: Temporomandibular Disorder; Temporomandibular Disorders; Temporomandibular Joint Disease; Temporomandibular Joint Diseases; Temporomandibular Joint Disorder; TMJ Disease
Parent terms: is a arthropathy; is a Stomatognathic Diseases; is a Craniomandibular Disorders
Child terms with annotated genes: Temporomandibular Joint Osteoarthritis (11); Temporomandibular Joint Dysfunction Syndrome (1); Temporomandibular Ankylosis (1)
Evidence codes: IDA direct assay; IEP expression pattern; ISO sequence orthology

Genes annotated directly (12):
- Adamts5 (ADAM metallopeptidase with thrombospondin type 1 motif, 5): ISO PMID:18830934 | severity, ISO PMID:24316289
- Becn1 (beclin 1): IEP PMID:23386193
- Comt (catechol-O-methyltransferase): ISO from CTD PMID:25218601
- Dock1 (dedicator of cyto-kinesis 1): ISO from ClinVar PMID:25741868
- Grk5 (G protein-coupled receptor kinase 5): ISO PMID:22074755
- Gstm1 (glutathione S-transferase mu 1): susceptibility, ISO PMID:21615938
- Hif1a (hypoxia inducible factor 1 subunit alpha): IEP PMID:20171183
- Map1lc3a (microtubule-associated protein 1 light chain 3 alpha): IEP PMID:23386193
- Map4k3 (mitogen-activated protein kinase kinase kinase kinase 3): IEP PMID:23386193
- Mtor (mechanistic target of rapamycin kinase): IDA PMID:23386193
- Mtrr (5-methyltetrahydrofolate-homocysteine methyltransferase reductase): susceptibility, ISO PMID:21615938
- Tnf (tumor necrosis factor): severity, ISO PMID:10800908

Further genes annotated to more specific terms (12):
- Atf6 (activating transcription factor 6)
- Casp12 (caspase 12)
- Ddit3 (DNA-damage inducible transcript 3)
- Dll4 (delta like canonical Notch ligand 4)
- Eif2ak3 (eukaryotic translation initiation factor 2 alpha kinase 3)
- Ern1 (endoplasmic reticulum to nucleus signaling 1)
- Fas (Fas cell surface death receptor)
- Fcgr3a (Fc gamma receptor 3A)
- Hspa5 (heat shock protein family A (Hsp70) member 5)
- Map1lc3b (microtubule-associated protein 1 light chain 3 beta)
- Rps6 (ribosomal protein S6)
- Runx2 (RUNX family transcription factor 2)
